# thiamine pyrophosphate binding

Organism: Drosophila melanogaster
Source: Gene Ontology annotations
Aspect: molecular function
Evidence codes: IBA biological aspect of ancestor; IEA electronic annotation

Binding to thiamine pyrophosphate, the diphosphoric ester of thiamine. Acts as a coenzyme of several (de)carboxylases, transketolases, and alpha-oxoacid dehydrogenases.

Genes annotated directly (5):
- CG8036 (uncharacterized protein): enables, IBA
- Hacl (2-hydroxyacyl-CoA lyase): enables, IEA; IBA
- Ogdh (Oxoglutarate dehydrogenase): enables, IEA
- CG1544 (uncharacterized protein): enables, IEA
- CG33791 (uncharacterized protein): enables, IEA

Identifier: GO:0030976
Synonyms: aneurine pyrophosphate binding; cocarboxylase binding; diphosphothiamin binding; thiamin pyrophosphate binding; TPP binding
Parent terms: is a vitamin binding; is a anion binding; is a cation binding; is a quaternary ammonium group binding; is a heterocyclic compound binding; is a sulfur compound binding
